Transcription factor: IRF8 (interferon regulatory factor 8)
Species: Homo sapiens
Database: ChEA3 tissue library, prostate
Content: genes co-expressed with the factor in samples of this tissue

Co-expressed genes (300):
IL10RA, EVI2B, CLEC10A, CCR7, C1S, ARHGAP9, CLEC9A, PARVG, CD4, JAML, TMC8, CCL4, HLA-DOA, IL16, LDLRAD4, KLRB1, CIITA, RP11-1094M14.8, TAGLN, SELPLG, TRAV12-2, VAMP1, ITGAL, C1R, CCL4L2,
A2M, DCN, CD74, MYO1F, CD37, CMKLR1, FMNL3, ITGAX, ACTA2, MGP, NLRP1, MMP2, ADGRG5, WDFY4, CLECL1, TCF4, ZNF423, SPOCK2, CSRP1, SERPING1, GPR183, STAT6, CRY2, JAK3, PLEKHO2,
IL2RB, EZH1, TBX21, IRAG1, CD3E, NLRC5, RNASE6, LCAT, RASGRP2, P2RX1, PLXDC1, CD3D, FBLN5, APCDD1, NXPH3, ACAP1, KSR1, MPEG1, TPM1, TRAV21, SPARCL1, WNT5B, MEOX1, PPP1R12B, ACCS,
RUBCNL, PARVA, DACT1, IGHV1OR15-1, RP11-294C11.4, IGFBP4, HLA-DRA, N4BP2L1, DENND2B, LHFPL6, HLA-DPB1, PAMR1, ALDH1A2, STAT5B, CRISPLD2, PRKCB, TNRC6C, EVI2A, TMEM63A, PRRT2, BTK, ADCY4, CACNA1C, ITGA11, RBPMS,
POU6F1, HIC1, ADA2, RASL12, MYOCD, MOXD1, TIMP3, MYH11, CORO1A, NPIPB5, ITIH5, BTN3A1, NFASC, EDNRA, CLIP3, SEPTIN1, AKAP13, SLCO2B1, ATG16L2, HLA-DPA1, PTGER2, CD93, KCNMB1, SETBP1, ENTPD1,
GPR174, ACTG2, PIEZO2, ARRDC5, PDGFRB, MATN2, EVL, FOS, AOC3, ZBTB4, WFDC1, RIN3, CD300LB, GRAPL, JAM2, FES, TIMP2, PRRX1, RP11-452D12.1, SVIL, PLCB2, FAIM2, IL18BP, NLRC3, LUM,
MYLK, TRANK1, FBXW4, PCSK7, TRAJ40, MS4A6A, ADGRA2, P2RY10, RHOJ, TRAV17, ACACB, MYO15B, APOBR, PYGM, TSPAN18, LRP1, FLI1, TNS2, NCKAP1L, KCNA5, ESR1, COL4A1, SORBS1, GSN, FBLN1,
SEC31B, BCL2, MS4A1, PLPP3, TTLL3, TNS1, VSTM4, PRELP, PSTPIP1, SGCA, MEIS1, RP11-693N9.2, CALCOCO1, COL14A1, CCL11, FCGRT, THSD4, GRAP, MSRB3, INSR, VAMP2, DACH1, GGA2, COL4A2, FBN1,
P2RX2, PHF11, COL15A1, ANGPTL2, ISLR, SNX20, TRAV10, TRAV14DV4, BGN, CREBBP, DIO2, MAML2, CLMN, ADCY5, ITPKB, OGN, MRPS21P7, ASB2, TRAV29DV5, SULF1, GGT5, ARHGAP17, ABCA8, TRAV12-3, ADAM28,
SNX1, PODN, CBX7, XAF1, LRRK2, ARHGEF17, ENG, C3AR1, RORA, PMP22, GTF2IRD2B, AKNA, DEPP1, ZEB2, RP11-356I18.1, MASP1, ITGA1, PER1, PGR, RASSF4, CNN1, FRMD4A, CGNL1, SFRP2, SLC12A4,
GPRASP1, MAN2C1, ADAM33, SOCS3, SAMD11P1, MLLT6, TEP1, CRTC3, PHLDB1, CSF1R, MMRN2, IGLC2, PBX1, RP11-411G7.2, ITGA7, TMEM106A, PCP4, LPAR6, STARD9, LAMA4, SLA, TRAC, MAP1A, RASAL3, CLEC12A,
CD79B, GAS7, TMEM204, MAP6, SERPINF1, CLEC2D, MFAP4, DAAM2, LCP2, GZMH, SYNE1, KDM5D, TPM2, DTX3, BBS1, CSF2RB, IGHA2, PLEKHS1, CACNG1, IGSF6, ZEB1, UBASH3A, HLA-DRB3, EFEMP2, STAT5A
